# Lysophosphatidic Acid LPA3 Signalling

Organism: Rattus norvegicus
Source: SMPDB, Enrichment Map gene sets
Note: members projected from human orthologs

Genes (6):
Adcy1, Akt1, Gnb1, Itpr1, Lpar3, Plcb1

Identifier: SMP0063755
